keratosis pilaris atrophicans
Rattus norvegicus, Rat Genome Database disease ontology annotations

An ichthyosis that is characterized by perifollicular keratosis and inflammation that progresses to atrophy and scarring of the facial skin.

Identifier: DOID:0080751
Synonyms: KPA
Parent terms: is a autosomal recessive disease; is a ichthyosis
Child terms with annotated genes: keratosis follicularis spinulosa decalvans (1)
Evidence codes: ISO sequence orthology

Genes annotated directly (1):
- Lrp1 (LDL receptor related protein 1): ISO from OMIM; ISO from ClinVar PMID:25741868

Further genes annotated to more specific terms (1):
Mbtps2
